# regulation of synaptic vesicle fusion to presynaptic active zone membrane

Organism: Homo sapiens
Source: SynGO

Annotated genes (6):
- CPLX1 (complexin 1): PMID 11163241 (cultneuron, patchclamp, knockout)
- CPLX2 (complexin 2): PMID 11163241 (cultneuron, patchclamp, knockout)
- CPLX3 (complexin 3): PMID 27239031 (intacttissue, em, patchclamp, knockout)
- ERC1;ERC2: PMID 16614170 (intacttissue, em, confocal, patchclamp, knockout, overexpression, antibody)
- RAB3A (RAB3A, member RAS oncogene family): PMID 9194562 (cultneuron, generic, knockout)
- VAMP1 (vesicle associated membrane protein 1): PMID 21282288 (intacttissue, generic, knockout, antibody)

GO term: GO:0031630
